Organism: Homo sapiens
Source: Enrichr library DisGeNET
Set type: genes associated with a disease
Resource: https://www.disgenet.org

Genes (22):
IL18, MTHFR, IL1A, ERVK-11, CYB5R3, CCR5, IL18R1, IL1B, TYR, ERVW-1, ENPEP, EBI3, ERVK-19, HLA-A, IL4, MARCHF1, IFNG, TP53, IL15, IRF1, ERVK-6, MKRN3

Gene list: Smallpox
